GO term: negative regulation of glutamate receptor signaling pathway
Species: Gallus gallus
Database: Gene Ontology annotations
Description: Any process that stops, prevents or reduces the frequency, rate or extent of glutamate receptor signaling pathway.
Identifier: GO:1900450
Synonyms: down regulation of glutamate receptor signaling pathway; down regulation of glutamate signaling pathway; down regulation of glutamate signalling pathway; down-regulation of glutamate receptor signaling pathway; down-regulation of glutamate signaling pathway; down-regulation of glutamate signalling pathway
Parent terms: is a negative regulation of signal transduction; is a regulation of glutamate receptor signaling pathway
Regulates: negatively regulates glutamate receptor signaling pathway
Aspect: biological process
Evidence codes: IEA electronic annotation

Genes annotated directly (1):
- EPHB2 (EPH receptor B2): involved in, IEA
